F-bar domain binding
Candida dubliniensis CD36, Gene Ontology annotations

Binding to an F-BAR domain of a protein, a domain of about 60 residues that occurs in a wide range of cytoskeletal proteins.

Identifier: GO:1990808
Parent terms: is a protein domain specific binding
Aspect: molecular function
Evidence codes: IEA electronic annotation

Genes annotated directly (1):
- BNI1 (formin): enables, IEA
